Organism: Homo sapiens
Source: DGIdb

Targets (9):
- ADRA1A (adrenoceptor alpha 1A): agonist; ChEMBL
- ADRA1B (adrenoceptor alpha 1B): agonist; ChEMBL
- ADRA1D (adrenoceptor alpha 1D): agonist; ChEMBL
- ADRA2A (adrenoceptor alpha 2A): agonist; ChEMBL
- ADRA2B (adrenoceptor alpha 2B): agonist; ChEMBL
- ADRA2C (adrenoceptor alpha 2C): agonist; ChEMBL
- ADRB1 (adrenoceptor beta 1): agonist; ChEMBL
- ADRB2 (adrenoceptor beta 2): agonist; ChEMBL
- ADRB3 (adrenoceptor beta 3): agonist; ChEMBL

Compound: EPHEDRINE HYDROCHLORIDE
